heroin dependence
Rattus norvegicus, Alliance of Genome Resources disease annotations

An opiate dependence that involves the continued use of heroin despite problems related to use of the substance.

Identifier: DOID:9976
Synonyms: heroin abuse; heroin addiction
Parent terms: is a opiate dependence
Evidence codes: IAGP association of genotype and phenotype; IDA direct assay; IEA electronic annotation; IEP expression pattern; IMP mutant phenotype

Associated genes (75):
- Abat (4-aminobutyrate aminotransferase): implicated, IMP PMID:10900239
- Abcb1a (ATP binding cassette subfamily B member 1A): implicated via orthology, IEA based on ABCB1 (Hsa)
- Abcb1b (ATP-binding cassette, sub-family B member 1B): implicated via orthology, IEA based on ABCB1 (Hsa)
- Ache (acetylcholinesterase): implicated via orthology, IEA based on ACHE (Hsa)
- Adra1a (adrenoceptor alpha 1A): implicated via orthology, IEA based on ADRA1A (Hsa)
- Akt1 (AKT serine/threonine kinase 1): implicated, IMP PMID:33619816
- Aldh2 (aldehyde dehydrogenase 2 family member): implicated via orthology, IEA based on ALDH2 (Hsa)
- Ankk1 (ankyrin repeat and kinase domain containing 1): implicated via orthology, IEA based on ANKK1 (Hsa)
- Ap2m1 (adaptor related protein complex 2 subunit mu 1): marker, IEP PMID:19160503
- Arrb2 (arrestin, beta 2): implicated via orthology, IEA based on ARRB2 (Hsa)
- Atp2b1 (ATPase plasma membrane Ca2+ transporting 1): marker, IEP PMID:19160503
- Bche (butyrylcholinesterase): marker via orthology, IEA based on BCHE (Hsa)
- Bdnf (brain-derived neurotrophic factor): marker via orthology, IEA based on BDNF (Hsa)
- Chrm2 (cholinergic receptor, muscarinic 2): implicated via orthology, IEA based on CHRM2 (Hsa)
- Cnr1 (cannabinoid receptor 1): implicated via orthology, IEA based on CNR1 (Hsa)
- Comt (catechol-O-methyltransferase): implicated via orthology, IEA based on COMT (Hsa)
- Creb1 (cAMP responsive element binding protein 1): implicated via orthology, IEA based on CREB1 (Hsa) | implicated, IDA PMID:21362452; IDA PMID:23062870
- Crh (corticotropin releasing hormone): marker, IEP PMID:26655889
- Crhbp (corticotropin releasing hormone binding protein): implicated via orthology, IEA based on CRHBP (Hsa)
- Crhr1 (corticotropin releasing hormone receptor 1): marker, IEP PMID:26655889
- Ctnnb1 (catenin beta 1): marker, IEP PMID:19160503
- Cyp2b1 (cytochrome P450, family 2, subfamily b, polypeptide 1): implicated via orthology, IEA based on CYP2B6 (Hsa)
- Cyp2b12 (cytochrome P450, family 2, subfamily b, polypeptide 12): implicated via orthology, IEA based on CYP2B6 (Hsa)
- Cyp2b14 (cytochrome P450, family 2, subfamily b, polypeptide 14): implicated via orthology, IEA based on CYP2B6 (Hsa)
- Cyp2b15 (cytochrome P450, family 2, subfamily b, polypeptide 15): implicated via orthology, IEA based on CYP2B6 (Hsa)
- Cyp2b2 (cytochrome P450, family 2, subfamily b, polypeptide 2): implicated via orthology, IEA based on CYP2B6 (Hsa)
- Cyp2b21 (cytochrome P450, family 2, subfamily b, polypeptide 21): implicated via orthology, IEA based on CYP2B6 (Hsa)
- Cyp2b3 (cytochrome P450, family 2, subfamily b, polypeptide 3): implicated via orthology, IEA based on CYP2B6 (Hsa)
- Cyp2c24 (cytochrome P450, family 2, subfamily c, polypeptide 24): implicated via orthology, IEA based on CYP2C19 (Hsa)
- Cyp2c55 (cytochrome P450, family 2, subfamily c, polypeptide 55): implicated via orthology, IEA based on CYP2C19 (Hsa)
- Cyp2c6 (cytochrome P450, family 2, subfamily C, polypeptide 6): implicated via orthology, IEA based on CYP2C19 (Hsa)
- Cyp2c66 (cytochrome P450, family 2, subfamily c, polypeptide 66): implicated via orthology, IEA based on CYP2C19 (Hsa)
- Drd1 (dopamine receptor D1): marker, IEP PMID:28598964
- Drd2 (dopamine receptor D2): marker, IEP PMID:28598964 | implicated via orthology, IEA based on DRD2 (Hsa)
- Drd3 (dopamine receptor D3): marker, IEP PMID:28598964
- Drd4 (dopamine receptor D4): implicated via orthology, IEA based on DRD4 (Hsa)
- Fas (Fas cell surface death receptor): marker, IEP PMID:14530904
- Fkbp5 (FKBP prolyl isomerase 5): implicated via orthology, IEA based on FKBP5 (Hsa)
- Fosb (FosB proto-oncogene, AP-1 transcription factor subunit): implicated, IDA PMID:21362452; IDA PMID:23062870 | marker, IEP PMID:17165513
- Gabbr1 (gamma-aminobutyric acid type B receptor subunit 1): implicated via orthology, IEA based on GABBR1 (Hsa)
- Gabrb3 (gamma-aminobutyric acid type A receptor subunit beta 3): implicated via orthology, IEA based on GABRB3 (Hsa)
- Gabrg2 (gamma-aminobutyric acid type A receptor subunit gamma 2): implicated via orthology, IEA based on GABRG2 (Hsa)
- Gad1 (glutamate decarboxylase 1): implicated via orthology, IEA based on GAD1 (Hsa)
- Gad2 (glutamate decarboxylase 2): implicated via orthology, IEA based on GAD2 (Hsa)
- Gdnf (glial cell derived neurotrophic factor): implicated via orthology, IEA based on GDNF (Hsa)
- Gria1 (glutamate ionotropic receptor AMPA type subunit 1): marker via orthology, IEA based on GRIA1 (Hsa) | marker, IEP PMID:19940171
- Gria2 (glutamate ionotropic receptor AMPA type subunit 2): marker, IEP PMID:19160503; IEP PMID:29134962
- Gria3 (glutamate ionotropic receptor AMPA type subunit 3): marker, IEP PMID:19160503
- Grin2a (glutamate ionotropic receptor NMDA type subunit 2A): implicated via orthology, IEA based on GRIN2A (Hsa)
- Grin2b (glutamate ionotropic receptor NMDA type subunit 2B): marker, IEP PMID:19160503
- Grm2 (glutamate metabotropic receptor 2): implicated, IMP PMID:30283001; IMP (Grm2<em1>) PMID:30283001
- Grm5 (glutamate metabotropic receptor 5): implicated, IMP PMID:25399651
- Hcrt (hypocretin neuropeptide precursor): implicated via orthology, IEA based on HCRT (Hsa)
- Htr3a (5-hydroxytryptamine receptor 3A): implicated via orthology, IEA based on HTR3A (Hsa)
- Il6 (interleukin 6): marker, IEP PMID:37112606
- Kcnj6 (potassium inwardly-rectifying channel, subfamily J, member 6): implicated via orthology, IEA based on KCNJ6 (Hsa)
- LOC103691092 (cytochrome P450 2B9-like): implicated via orthology, IEA based on CYP2B6 (Hsa)
- Ngf (nerve growth factor): marker via orthology, IEA based on NGF (Hsa)
- Npy1r (neuropeptide Y receptor Y1): implicated via orthology, IEA based on NPY1R (Hsa)
- Npy5r (neuropeptide Y receptor Y5): implicated via orthology, IEA based on NPY5R (Hsa)
- Nr3c1 (nuclear receptor subfamily 3, group C, member 1): implicated via orthology, IEA based on NR3C1 (Hsa)
- Ntrk2 (neurotrophic receptor tyrosine kinase 2): implicated via orthology, IEA based on NTRK2 (Hsa)
- Oprd1 (opioid receptor, delta 1): implicated via orthology, IEA based on OPRD1 (Hsa)
- Oprk1 (opioid receptor, kappa 1): implicated, IMP PMID:24305833; IMP PMID:24725195 | implicated via orthology, IEA based on OPRK1 (Hsa)
- Oprl1 (opioid related nociceptin receptor 1): implicated, IAGP PMID:27562376; IAGP (Oprl1<m1Hubr>) PMID:27562376 | implicated via orthology, IEA based on OPRL1 (Hsa)
- Oprm1 (opioid receptor, mu 1): implicated via orthology, IEA based on OPRM1 (Hsa)
- Pdyn (prodynorphin): implicated via orthology, IEA based on PDYN (Hsa)
- Penk (proenkephalin): implicated, IMP PMID:22683090
- Pomc (proopiomelanocortin): marker, IEP PMID:23771528 | implicated, IDA PMID:6316060
- Slc6a3 (solute carrier family 6 member 3): marker, IEP PMID:28598964
- Th (tyrosine hydroxylase): implicated via orthology, IEA based on TH (Hsa)
- Tnf (tumor necrosis factor): marker, IEP PMID:37112606
- Tph1 (tryptophan hydroxylase 1): implicated via orthology, IEA based on TPH1 (Hsa)
- Tph2 (tryptophan hydroxylase 2): implicated via orthology, IEA based on TPH2 (Hsa)
- Ttc12 (tetratricopeptide repeat domain 12): implicated via orthology, IEA based on TTC12 (Hsa)
